# TG(24:1(15Z)/20:4(5Z,8Z,11Z,14Z)/24:1(15Z))

Organism: Homo sapiens
Source: Harmonizome dataset HMDB Metabolites of Enzymes
Set type: metabolite
Association: protein-metabolite associations by manual literature curation
Measurement: association by literature curation

Genes (34):
- APOA1 (apolipoprotein A1)
- APOA4 (apolipoprotein A4)
- APOA5 (apolipoprotein A5)
- APOB (apolipoprotein B)
- APOC3 (apolipoprotein C3)
- APOE (apolipoprotein E)
- CD36 (CD36 molecule (CD36 blood group))
- CEL (carboxyl ester lipase)
- CES1 (carboxylesterase 1)
- CETP (cholesteryl ester transfer protein)
- CPT1A (carnitine palmitoyltransferase 1A)
- CPT1B (carnitine palmitoyltransferase 1B)
- CPT2 (carnitine palmitoyltransferase 2)
- DGAT1 (diacylglycerol O-acyltransferase 1)
- DGAT2 (diacylglycerol O-acyltransferase 2)
- LIPA (lipase A, lysosomal acid type)
- LIPC (lipase C, hepatic type)
- LIPE (lipase E, hormone sensitive type)
- LIPF (lipase F, gastric type)
- LIPG (lipase G, endothelial type)
- LPL (lipoprotein lipase)
- MGLL (monoglyceride lipase)
- MOGAT1 (monoacylglycerol O-acyltransferase 1)
- MOGAT2 (monoacylglycerol O-acyltransferase 2)
- MOGAT3 (monoacylglycerol O-acyltransferase 3)
- MTTP (microsomal triglyceride transfer protein)
- P4HB (prolyl 4-hydroxylase subunit beta)
- PLB1 (phospholipase B1)
- PNLIP (pancreatic lipase)
- PNLIPRP1 (pancreatic lipase related protein 1)
- PNLIPRP2 (pancreatic lipase related protein 2 (gene/pseudogene))
- PNPLA3 (patatin like domain 3, 1-acylglycerol-3-phosphate O-acyltransferase)
- PNPLA4 (patatin like domain 4, phospholipase and triacylglycerol lipase)
- SLC27A1 (solute carrier family 27 member 1)

Link: http://www.hmdb.ca/metabolites/HMDB52221
